# CL-402353

Organism: Homo sapiens
Source: Probes & Drugs

Targets (6):
- RORC (RAR related orphan receptor C): biochemical pActivity 4.8
- FFP: biochemical pActivity 4.7
- MEN1 (menin 1): biochemical pActivity 4.55
- KMT2A (lysine methyltransferase 2A): biochemical pActivity 4.55
- MAPT (microtubule associated protein tau): biochemical pActivity 4.8
- ALDH1A1 (aldehyde dehydrogenase 1 family member A1): biochemical pActivity 4.7
